Compounds and their targets, Probes & Drugs
Organism: Homo sapiens

PD181969: ESR1 (cellular pActivity 7.52)
PD181655: ESR1 (cellular pActivity 7.52); ESR2 (biochemical pActivity 8.96; cellular pActivity 8.95)
SNIPER(ER)-110: ESR1 (cellular pActivity 7.52); XIAP (cellular pActivity 7.13)
PD241763: ESR1 (cellular pActivity 7.55); ESR2 (cellular pActivity 7.83)
TAMOXIFEN ISOPROPYL BROMIDE: ESR1 (cellular pActivity 7.59)
ERD-9038: ESR1 (cellular pActivity 7.68)
MPrP: ESR1 (cellular pActivity 7.7)
ERD-2142: ESR1 (cellular pActivity 7.72)
ERD-857: ESR1 (cellular pActivity 7.74)
SNIPER(ER)-119: ESR1 (cellular pActivity 7.8); XIAP (cellular pActivity 7.1)
PD181991: ESR1 (cellular pActivity 7.82); ESR2 (cellular pActivity 7.82)
ERD-576: ESR1 (cellular pActivity 7.85)
TAMOXIFEN ETHYL BROMIDE: ESR1 (cellular pActivity 7.87)
TAMOXIFEN BUTYL BROMIDE: ESR1 (cellular pActivity 7.89)
ERD-10108: ESR1 (cellular pActivity 7.89)
Sch-57050: ESR1 (cellular pActivity 7.91); ESR2 (cellular pActivity 7.91)
PD216383: ESR1 (cellular pActivity 7.92)
TARAGARESTRANT: ESR1 (cellular pActivity 7.96)
ERD-853: ESR1 (cellular pActivity 7.96)
PD081843: ESR1 (cellular pActivity 7.98); ESR2 (cellular pActivity 9.15)
PD181973: ESR1 (cellular pActivity 8.0); ESR2 (cellular pActivity 8.0)
ERD-846: ESR1 (cellular pActivity 8.01)
PD141846: ESR1 (cellular pActivity 8.05)
PD181559: ESR1 (cellular pActivity 8.15)
ERD-849: ESR1 (cellular pActivity 8.22)
ERD-1173: ESR1 (cellular pActivity 8.26)
PD141788: ESR1 (cellular pActivity 8.28)
PD216386: ESR1 (cellular pActivity 8.28)
ERD-851: ESR1 (cellular pActivity 8.34)
PD216384: ESR1 (cellular pActivity 8.35)
ERD-9033: ESR1 (cellular pActivity 8.37)
ERD-855: ESR1 (cellular pActivity 8.4)
ERD-3327: ESR1 (cellular pActivity 8.42)
ERD-1152: ESR1 (cellular pActivity 8.55)
ERD-2217: ESR1 (cellular pActivity 8.64)
ERD-809: ESR1 (cellular pActivity 8.7)
ICX5608997: ESR1 (cellular pActivity 8.7); ESR2 (cellular pActivity 8.7)
ERD-856: ESR1 (cellular pActivity 8.74)
ERD-9115: ESR1 (cellular pActivity 8.8)
ERD-570: ESR1 (cellular pActivity 8.85)
